# rno-miR-219a-2-3p

Organism: Rattus norvegicus
Source: miRDB v6.0
Method: targets predicted by MirTarget, scored from 50 to 100; a score above 80 is most likely real

Predicted targets, score 80 to 90 (16):
C18h5orf46, Cmtr2, Dmrta1, Dram1, Enc1, Errfi1, Fus, Grip1, Khdrbs2, Lypla1, Mapk8, Patl1, Serinc1, Slc6a15, Taf5, Ugdh

Predicted targets, score 90 to 100 (9):
- Tbk1 (TANK-binding kinase 1)
- Dhx57 (DExH-box helicase 57)
- Lpar3 (lysophosphatidic acid receptor 3)
- Dlgap1 (DLG associated protein 1)
- Nudcd1 (NudC domain containing 1)
- Zfp458 (zinc finger protein 458)
- Bcl11b (BCL11 transcription factor B)
- Mink1 (misshapen-like kinase 1)
- Hspa14 (heat shock protein family A (Hsp70) member 14)

Transcript models since retired from RefSeq, score 80 or more (1):
- NM_001107095
